Sarcophilus harrisii: curated Gene Ontology annotations (part 1 of 2)
Source: UniProt-GOA
Evidence codes: ISS sequence or structural similarity

T-tubule (cellular component, GO:0030315)
- CAPN3 (Calpain-3): located in, ISS

Z disc (cellular component, GO:0030018)
- NEBL (SH3 domain-containing protein): located in, ISS
- CAPN3: located in, ISS

apical plasma membrane (cellular component, GO:0016324)
- PTPRO (Protein tyrosine phosphatase receptor type O): located in, ISS

bicellular tight junction (cellular component, GO:0005923)
- ACTN1 (F-actin cross-linking protein): located in, ISS

brush border (cellular component, GO:0005903)
- VCL (Vinculin): located in, ISS

calcineurin complex (cellular component, GO:0005955)
- PPP3CB (Serine/threonine-protein phosphatase): part of, ISS

caveola (cellular component, GO:0005901)
- PTGIS (Prostacyclin synthase): located in, ISS

cell body (cellular component, GO:0044297)
- ACTA1 (Actin alpha 1, skeletal muscle): located in, ISS (part of mesenchymal stem cell)
- ACTG2 (Actin alpha 2, smooth muscle): located in, ISS (part of mesenchymal stem cell)

cell leading edge (cellular component, GO:0031252)
- ACTN1: located in, ISS

cell surface (cellular component, GO:0009986)
- SULF1 (Extracellular sulfatase): located in, ISS

cell-cell contact zone (cellular component, GO:0044291)
- PKP4 (Plakophilin 4): colocalizes with, ISS
- FLCN (Folliculin): colocalizes with, ISS

cell-cell junction (cellular component, GO:0005911)
- PKP4: located in, ISS

chromatin (cellular component, GO:0000785)
- HMGB2 (High mobility group protein B2): located in, ISS

cytoplasm (cellular component, GO:0005737)
- EIF4E (Eukaryotic translation initiation factor 4E): located in, ISS
- ACTA1: located in, ISS (part of mesenchymal stem cell)
- HSP90AA1 (Histidine kinase/HSP90-like ATPase domain-containing protein): located in, ISS
- HMGB2: located in, ISS
- MTMR1 (phosphatidylinositol-3,5-bisphosphate 3-phosphatase): located in, ISS
- CAPN3: located in, ISS
- EIF2S1 (Eukaryotic translation initiation factor 2 subunit 1): located in, ISS
- PKP4: located in, ISS
- ACTG2: located in, ISS (part of mesenchymal stem cell)
- FLCN: located in, ISS
- CRIP1 (Cysteine-rich protein 1): located in, ISS

cytoplasmic side of plasma membrane (cellular component, GO:0009898)
- PKP4: located in, ISS

cytoskeleton (cellular component, GO:0005856)
- PKP4: located in, ISS

cytosol (cellular component, GO:0005829)
- DNM1L (Dynamin-1-like protein): located in, ISS
- CAPN3: located in, ISS

dendritic spine (cellular component, GO:0043197)
- PTPRO: located in, ISS

dense body (cellular component, GO:0097433)
- ACTN1: located in, ISS

desmosome (cellular component, GO:0030057)
- PKP4: located in, ISS

endoplasmic reticulum (cellular component, GO:0005783)
- SULF1: located in, ISS
- PTGIS: located in, ISS

extracellular matrix (cellular component, GO:0031012)
- TGFB2 (Transforming growth factor beta): located in, ISS

extracellular region (cellular component, GO:0005576)
- ACP3 (acid phosphatase): located in, ISS (part of cerebrospinal fluid; part of blood serum; part of seminal fluid)
- HMGB2: located in, ISS
- SULF1: located in, ISS
- CKB (Creatine kinase B-type): located in, ISS
- TGFB2: located in, ISS

filopodium (cellular component, GO:0030175)
- ACTA1: located in, ISS (part of mesenchymal stem cell)
- ACTG2: located in, ISS (part of mesenchymal stem cell)

focal adhesion (cellular component, GO:0005925)
- ACTN1: located in, ISS

inner dense plaque of desmosome (cellular component, GO:0090637)
- ACTN1: located in, ISS
- VCL: located in, ISS

lamellipodium (cellular component, GO:0030027)
- ACTA1: located in, ISS (part of mesenchymal stem cell)
- ACTN1: located in, ISS
- ACTG2: located in, ISS (part of mesenchymal stem cell)

lateral plasma membrane (cellular component, GO:0016328)
- ACTN1: located in, ISS
- PTPRO: located in, ISS

membrane (cellular component, GO:0016020)
- RPE65 (Retinoid isomerohydrolase): located in, ISS
- TGFBR1 (TGF-beta receptor type-1): located in, ISS
- GNAQ (Guanine nucleotide-binding protein subunit alpha): located in, ISS (part of retina; part of pineal body)
- GNAT1 (G protein subunit alpha transducin 1): located in, ISS (part of pinealocyte; part of pineal body)

membrane raft (cellular component, GO:0045121)
- SULF1: located in, ISS

midbody (cellular component, GO:0030496)
- PKP4: colocalizes with, ISS
- FLCN: colocalizes with, ISS

mitochondrial inner membrane (cellular component, GO:0005743)
- MT-CYB (Cytochrome b): located in, ISS
- MT-ND1 (NADH-ubiquinone oxidoreductase chain 1): located in, ISS

mitochondrion (cellular component, GO:0005739)
- DNM1L: located in, ISS

mitotic spindle (cellular component, GO:0072686)
- PKP4: located in, ISS

myofibril (cellular component, GO:0030016)
- CAPN3: located in, ISS

nucleus (cellular component, GO:0005634)
- ACTR6 (Actin-related protein 6): located in, ISS
- HSP90AA1: located in, ISS
- HMGB2: located in, ISS
- PPARGC1A (Peroxisome proliferator-activated receptor gamma coactivator 1-alpha): located in, ISS
- CAPN3: located in, ISS
- NRF1 (Nuclear respiratory factor 1 NLS/DNA-binding dimerisation domain-containing protein): located in, ISS
- FLCN: located in, ISS
- PTGIS: located in, ISS

outer dense plaque of desmosome (cellular component, GO:0090636)
- ACTN1: located in, ISS
- VCL: located in, ISS

perinuclear region of cytoplasm (cellular component, GO:0048471)
- EIF4E: located in, ISS
- PKP4: located in, ISS

photoreceptor outer segment (cellular component, GO:0001750)
- GNAQ: located in, ISS (part of retina)

plasma membrane (cellular component, GO:0005886)
- IGF1R (Tyrosine-protein kinase receptor): located in, ISS
- ACP3: located in, ISS (part of growth cone; part of spinal cord; part of sensory neuron of dorsal root ganglion; part of pain receptor cell)
- MTMR1: located in, ISS
- CAPN3: located in, ISS
- VCL: located in, ISS
- PRKCA (Protein kinase C): located in, ISS
- PKP4: located in, ISS
- FLCN: located in, ISS
- PTPRO: located in, ISS

protein-containing complex (cellular component, GO:0032991)
- CAPN3: part of, ISS

pseudopodium (cellular component, GO:0031143)
- F2RL1 (G-protein coupled receptors family 1 profile domain-containing protein): located in, ISS

sarcolemma (cellular component, GO:0042383)
- ACTN1: located in, ISS

smooth muscle dense body (cellular component, GO:0030486)
- ACTN1: located in, ISS

spindle midzone (cellular component, GO:0051233)
- PKP4: located in, ISS

spindle pole (cellular component, GO:0000922)
- PKP4: located in, ISS

stress fiber (cellular component, GO:0001725)
- NEBL: located in, ISS
- ACTN1: located in, ISS

terminal web (cellular component, GO:1990357)
- ACTN1: located in, ISS
- VCL: located in, ISS

vesicle membrane (cellular component, GO:0012506)
- ACP3: located in, ISS (part of growth cone; part of spinal cord; part of sensory neuron of dorsal root ganglion; part of pain receptor cell)

zonula adherens (cellular component, GO:0005915)
- ACTN1: located in, ISS
- VCL: located in, ISS

5'-nucleotidase activity (molecular function, GO:0008253)
- ACP3: enables, ISS

DNA binding (molecular function, GO:0003677)
- PPARGC1A: enables, ISS

DNA binding, bending (molecular function, GO:0008301)
- HMGB1 (HMG box domain-containing protein): enables, ISS

DNA-binding transcription factor binding (molecular function, GO:0140297)
- EIF4E: enables, ISS

G protein-coupled receptor activity (molecular function, GO:0004930)
- F2RL1: enables, ISS

G-protein alpha-subunit binding (molecular function, GO:0001965)
- F2RL1: enables, ISS

G-protein beta-subunit binding (molecular function, GO:0031681)
- F2RL1: enables, ISS

GTPase activity (molecular function, GO:0003924)
- DNM1L: enables, ISS

N-acetylglucosamine-6-sulfatase activity (molecular function, GO:0008449)
- SULF1: enables, ISS

NADH dehydrogenase (ubiquinone) activity (molecular function, GO:0008137)
- MT-ND1: enables, ISS

RNA polymerase II cis-regulatory region sequence-specific DNA binding (molecular function, GO:0000978)
- NRF1: enables, ISS

Wnt-protein binding (molecular function, GO:0017147)
- PTPRO: enables, ISS

acid phosphatase activity (molecular function, GO:0003993)
- ACP3: enables, ISS

all-trans-retinyl-ester hydrolase, 11-cis retinol forming activity (molecular function, GO:0052885)
- RPE65: enables, ISS

alpha-actinin binding (molecular function, GO:0051393)
- ACTN1: enables, ISS

amyloid-beta binding (molecular function, GO:0001540)
- TGFB2: enables, ISS

arylsulfatase activity (molecular function, GO:0004065)
- SULF1: enables, ISS

bubble DNA binding (molecular function, GO:0000405)
- HMGB1: enables, ISS

calcium ion binding (molecular function, GO:0005509)
- CAPN3: enables, ISS
- PPP3CB: enables, ISS

calmodulin binding (molecular function, GO:0005516)
- PPP3CB: enables, ISS

cardiolipin binding (molecular function, GO:1901612)
- RPE65: enables, ISS

catalytic activity (molecular function, GO:0003824)
- CAPN3: enables, ISS

chromatin DNA binding (molecular function, GO:0031490)
- PPARGC1A: enables, ISS

cis-regulatory region sequence-specific DNA binding (molecular function, GO:0000987)
- HMGB2: enables, ISS

creatine kinase activity (molecular function, GO:0004111)
- CKB: enables, ISS

cysteine-type peptidase activity (molecular function, GO:0008234)
- CAPN3: enables, ISS

cytoskeletal protein binding (molecular function, GO:0008092)
- NEBL: enables, ISS

enzyme binding (molecular function, GO:0019899)
- EIF4E: enables, ISS
- PPP3CB: enables, ISS

eukaryotic initiation factor 4G binding (molecular function, GO:0031370)
- EIF4E: enables, ISS

four-way junction DNA binding (molecular function, GO:0000400)
- HMGB1: enables, ISS

hyaluronan synthase activity (molecular function, GO:0050501)
- HAS2 (Hyaluronan synthase 2): enables, ISS

insulin-like growth factor binding (molecular function, GO:0005520)
- IGF1R: enables, ISS

lysophosphatidic acid phosphatase activity (molecular function, GO:0052642)
- ACP3: enables, ISS

molecular adaptor activity (molecular function, GO:0060090)
- CAPN3: enables, ISS

non-sequence-specific DNA binding, bending (molecular function, GO:0044378)
- HMGB1: enables, ISS

peptidase activity (molecular function, GO:0008233)
- CAPN3: enables, ISS

peptide binding (molecular function, GO:0042277)
- CRIP1: enables, ISS

phosphatase activity (molecular function, GO:0016791)
- ACP3: enables, ISS

phosphatidylcholine binding (molecular function, GO:0031210)
- RPE65: enables, ISS

phosphatidylinositol-3-phosphate phosphatase activity (molecular function, GO:0004438)
- MTMR1: enables, ISS

phosphatidylinositol-4,5-bisphosphate phospholipase C activity (molecular function, GO:0004435)
- PLCB1 (1-phosphatidylinositol 4,5-bisphosphate phosphodiesterase): enables, ISS

phosphatidylserine binding (molecular function, GO:0001786)
- RPE65: enables, ISS

prostaglandin-I synthase activity (molecular function, GO:0008116)
- PTGIS: enables, ISS

protein homodimerization activity (molecular function, GO:0042803)
- DNM1L: enables, ISS
- ACTN1: enables, ISS
- NRF1: enables, ISS
- TGFB2: enables, ISS
- PTPRO: enables, ISS

protein phosphatase 2B binding (molecular function, GO:0030346)
- PPP3CB: enables, ISS

protein tyrosine phosphatase activity (molecular function, GO:0004725)
- PTPRO: enables, ISS

signaling receptor binding (molecular function, GO:0005102)
- TGFB2: enables, ISS

sodium ion binding (molecular function, GO:0031402)
- CAPN3: enables, ISS

structural constituent of muscle (molecular function, GO:0008307)
- CAPN3: enables, ISS

supercoiled DNA binding (molecular function, GO:0097100)
- HMGB1: enables, ISS

thiamine phosphate phosphatase activity (molecular function, GO:0042131)
- ACP3: enables, ISS

titin binding (molecular function, GO:0031432)
- CAPN3: enables, ISS

transcription coactivator activity (molecular function, GO:0003713)
- PPARGC1A: enables, ISS

transforming growth factor beta binding (molecular function, GO:0050431)
- TGFBR1: enables, ISS

transforming growth factor beta receptor activity, type I (molecular function, GO:0005025)
- TGFBR1: enables, ISS

transforming growth factor beta receptor binding (molecular function, GO:0005160)
- TGFB2: enables, ISS

type II transforming growth factor beta receptor binding (molecular function, GO:0005114)
- TGFB2: enables, ISS

type III transforming growth factor beta receptor binding (molecular function, GO:0034714)
- TGFB2: enables, ISS

vinculin binding (molecular function, GO:0017166)
- ACTN1: enables, ISS

zinc ion binding (molecular function, GO:0008270)
- CRIP1: enables, ISS

DNA geometric change (biological process, GO:0032392)
- HMGB1: involved in, ISS

G protein-coupled acetylcholine receptor signaling pathway (biological process, GO:0007213)
- GNAQ: involved in, ISS (occurs in pinealocyte)

T cell activation involved in immune response (biological process, GO:0002286)
- F2RL1: involved in, ISS

activin receptor signaling pathway (biological process, GO:0032924)
- TGFBR1: involved in, ISS

adenosine metabolic process (biological process, GO:0046085)
- ACP3: involved in, ISS

atrioventricular valve formation (biological process, GO:0003190)
- OLFM1 (Olfactomedin-like domain-containing protein): involved in, ISS

axon guidance (biological process, GO:0007411)
- PTPRO: involved in, ISS

bone development (biological process, GO:0060348)
- SULF1: involved in, ISS

calcineurin-mediated signaling (biological process, GO:0097720)
- PPP3CB: involved in, ISS

cardiac epithelial to mesenchymal transition (biological process, GO:0060317)
- OLFM1: involved in, ISS
- TGFBR1: involved in, ISS
- TGFB2: involved in, ISS

cardiac muscle cell proliferation (biological process, GO:0060038)
- TGFB2: involved in, ISS

cardiac muscle thin filament assembly (biological process, GO:0071691)
- NEBL: involved in, ISS

cardioblast differentiation (biological process, GO:0010002)
- TGFB2: involved in, ISS

cartilage condensation (biological process, GO:0001502)
- SULF1: involved in, ISS

cartilage development (biological process, GO:0051216)
- SULF1: involved in, ISS

cell adhesion (biological process, GO:0007155)
- SULF1: involved in, ISS

cell migration (biological process, GO:0016477)
- TGFB2: involved in, ISS

cell morphogenesis (biological process, GO:0000902)
- TGFB2: involved in, ISS
- PTPRO: involved in, ISS

cell-cell junction assembly (biological process, GO:0007043)
- PKP4: involved in, ISS
- FLCN: involved in, ISS

cell-cell junction organization (biological process, GO:0045216)
- TGFB2: involved in, ISS

cellular response to UV-B (biological process, GO:0071493)
- CRIP1: involved in, ISS

cellular response to antibiotic (biological process, GO:0071236)
- CRIP1: involved in, ISS

cellular response to hypoxia (biological process, GO:0071456)
- PTGIS: involved in, ISS

cellular response to interleukin-1 (biological process, GO:0071347)
- PTGIS: involved in, ISS

cellular response to interleukin-6 (biological process, GO:0071354)
- PTGIS: involved in, ISS

cellular response to oxidative stress (biological process, GO:0034599)
- PPARGC1A: involved in, ISS

chondrocyte development (biological process, GO:0002063)
- SULF1: involved in, ISS

collagen fibril organization (biological process, GO:0030199)
- TGFB2: involved in, ISS

defense response to Gram-negative bacterium (biological process, GO:0050829)
- HMGB2: involved in, ISS

defense response to Gram-positive bacterium (biological process, GO:0050830)
- HMGB2: involved in, ISS

defense response to virus (biological process, GO:0051607)
- F2RL1: involved in, ISS

embryonic digestive tract development (biological process, GO:0048566)
- TGFB2: involved in, ISS

embryonic skeletal system development (biological process, GO:0048706)
- SULF1: involved in, ISS

endothelial cell activation (biological process, GO:0042118)
- TGFBR1: involved in, ISS
